Organism: Rattus norvegicus
Source: Gene Ontology annotations
Aspect: molecular function
Evidence codes: IEA electronic annotation; ISO sequence orthology

Genes annotated directly (3):
- Ruvbl2 (RuvB-like AAA ATPase 2): enables, IEA; ISO
- Znhit6 (zinc finger, HIT-type containing 6): enables, IEA; ISO
- Nop58 (NOP58 ribonucleoprotein): enables, IEA; ISO

Genes annotated directly: enables, ISO (7):
- Ercc4 (ERCC excision repair 4, endonuclease catalytic subunit)
- Edf1 (endothelial differentiation-related factor 1)
- Ahr (aryl hydrocarbon receptor)
- Tp53 (tumor protein p53)
- Fbl (fibrillarin rRNA 2'-O-methyltransferase)
- Ruvbl1 (RuvB-like AAA ATPase 1)
- Ercc1 (ERCC excision repair 1, endonuclease non-catalytic subunit)

GO term: TFIID-class transcription factor complex binding
Binding to a general RNA polymerase II transcription factor belonging to the TFIID complex, one of the factors involved in formation of the preinitiation complex (PIC) by RNA polymerase II.
Identifier: GO:0001094
Synonyms: TFIID-class transcription factor binding
Parent terms: is a RNA polymerase II general transcription initiation factor binding
